Adenoma_cell
Homo sapiens, Enrichr library Jensen TISSUES

Set type: genes or proteins expressed in a tissue or cell type
Resource: http://tissues.jensenlab.org/

Genes (9):
GHRH, GSTT2, GSTT2B, POMC, PRL, SST, SSTR5, TRH, TSHB
